# FOXA2 HEPG2 HG19

Organism: Homo sapiens
Source: ChEA3, ENCODE ChIP-seq library
Content: genes bound by the factor in one ENCODE ChIP-seq experiment

Putative targets (328):
CYP27A1, RIBC2, PUS10, SERPINF2, RNASE4, TM4SF1, H4C3, PCMTD1, MT2A, FGA, SLC17A2, AHSG, MIR300, INTS1, FABP1, INO80D, LOXL4, ACP2, RBM39, ENOX2, MIR933, RRBP1, ELOF1, AHCY, KLF5,
HMGCS2, KLKB1, CST5, F2, ANG, SORBS3, CXCL2, PHF8, TRIM44, CFLAR, TPRG1L, KRTAP3-1, BIRC2, F7, FUT5, SLC22A9, C4BPB, YIPF4, PCGF5, MIR4729, SLC25A33, RBP4, VASN, SPART-AS1, SOX9,
LOX, CDC37L1, CYP4F12, UGT2B7, PFKFB1, FOXP2, SEMA4G, HACL1, FRAT1, OGA, TGFBR2, FEZF1, CPB2, KLF7, CASTOR3P, KRTAP5-7, UBALD2, APOA1, FAM53C, TCAF1, FAM186A, AADAC, CASD1, SPATA41, S100P,
ELF1, GHRL, HIVEP2, MIR4437, TMEM212, ETV5, FBXL18, SLC22A10, GP2, STAG2, XPO7, FGL1, SNX16, NEMP1, DUSP10, NCOA4, KLHL18, C5, ARG1, SELENOP, C8B, HNF1A, RBFOX2, PLA2G12B, OGT,
RICTOR, SLC17A5, NARS2, MACROD1, SAA4, VAMP5, TNFAIP1, CTDSP2, BPIFB2, VTN, SRI, ZNF362, KLHL5, TAX1BP1, RPH3AL, CCL16, CYP4F11, FIGN, MIR4317, PHLDB2, MAML3, ANKRD1, YAP1, PIH1D1, INSIG2,
MEP1A, MMACHC, ZBTB2, PYGL, ABCA5, GCKR, APOB, LSR, SOX12, ITIH2, MIR663A, PCK1, LNPEP, EXPH5, PDE4D, SEPHS2, NGEF, KRT8, UBE2K, MTMR14, SLC61A1, MDM2, PPP1CB, APOH, TRMT61A,
SERPINA6, REP15, PEX13, LIN52, MIR549A, PGC, MIS18BP1, LEO1, CP, H2AC15, SMARCA1, RIF1, CLGN, ATF6, DUSP1, KIF9, TFF3, SMC3, UGT2B11, H2BC15, SPACA5, CPN1, MIR376B, DUSP6, PLOD2,
MIR376A1, PLXNB1, OTUD7B, TMEM205, LINC00261, MARCKS, PIK3CA, KDM6A, ASPA, TIA1, CYP3A43, CRLS1, CPS1-IT1, ABCC2, NUP133, PURPL, WDR48, ANP32E, DNAJC12, GSTO1, STK35, ZNF282, PPP1R15A, UBALD1, APOC3,
DNAJB4, G2E3, FGF20, RNF43, NR2F2, ZDHHC2, KYNU, MAT1A, MRI1, CITED2, MIR375, RNF128, AMBP, ZNF700, CPOX, BTD, KLB, HEXIM1, SERPIND1, SERPINE1, FCHO2, HPX, NUDT7, CYP7A1, ALB,
AFM, SP5, AFP, CCDC163, CCDC159, YTHDC1, RANGAP1, SLC29A3, MRPS23, CLK4, CD302, HAVCR1, KCND3, HES1, HBP1, AFMID, ARSB, SMC1B, TOMM40L, PHLPP1, F13B, CNOT8, COG3, SERPINA11, VNN3P,
SLC35D1, FOXP1, DEPTOR, RETREG2, TMBIM6, TRIM24, NAA20, MIR3193, HNMT, PIM1, ZNF182, EAPP, TSPAN8, KIF25, EPC2, ID2, MBNL2, A2M, HOXD1, GTPBP1, CCNE2, KLF6, KCTD3, TK1, NAT8,
CBX2, PART1, EIPR1, DHRS3, KLHDC2, BLTP3A, HTATSF1, SULT1E1, TIMM13, TBL1X, TMEM140, TTR, APOA2, ADH6, IFT20, RAB4A, MRPL23-AS1, FOXA2, TMEM98, RGN, STRN, CCND3, KIZ, NR0B2, HIPK1,
TSPAN33, XRN1, TAF8, HAL, MBL2, LDLR, UGT2B4, SLC45A4, CLUHP3, MIR629, ATF2, TTC32, BDH1, JUNB, ARRB2, NR2F1, APOA5, ALDH6A1, UTP14C, C8A, GSTA1, NAT1, LIMS1, CCL20, TRIB1,
MSH2, ADGRG6, REPS1
